Organism: Drosophila melanogaster
Source: Gene Ontology annotations
Aspect: biological process
Evidence codes: IBA biological aspect of ancestor; IEA electronic annotation; NAS non-traceable author statement

Genes annotated directly (17):
- Polr1C (RNA polymerase I and III subunit C): involved in, NAS PMID:33274328
- Polr1D (RNA polymerase I and III subunit D): involved in, NAS PMID:33274328
- Polr2E (RNA polymerase II, I and III subunit E): involved in, NAS PMID:33274328
- Polr2F (RNA polymerase II, I and III subunit F): involved in, NAS PMID:33274328
- Polr2H (RNA polymerase II, I and III subunit H): involved in, NAS PMID:33274328
- Polr2K (RNA polymerase II, I and III subunit K): involved in, NAS PMID:33274328
- Polr2L (RNA polymerase II, I and III subunit L): involved in, NAS PMID:33274328
- Polr3A (RNA polymerase III subunit A): involved in, NAS PMID:33274328
- Polr3B (RNA polymerase III subunit B): involved in, NAS PMID:33274328; IEA
- Polr3C (RNA polymerase III subunit C): involved in, NAS PMID:33274328
- Polr3D (RNA polymerase III subunit D): involved in, NAS PMID:33274328
- Polr3E (RNA polymerase III subunit E): involved in, NAS PMID:33274328
- Polr3F (RNA polymerase III subunit F): involved in, NAS PMID:33274328; IEA
- Polr3G (RNA polymerase III subunit G): involved in, NAS PMID:33274328
- Polr3H (RNA polymerase III subunit H): involved in, NAS PMID:33274328
- Polr3I (RNA polymerase III subunit I): involved in, NAS PMID:33274328
- Polr3K (RNA polymerase III subunit K): involved in, NAS PMID:33274328; IBA; IEA

Complexes and other annotated entities (1):
- DNA-directed RNA polymerase III complex: involved in, NAS PMID:33274328

GO term: termination of RNA polymerase III transcription
A transcription termination process that completes the production of a primary RNA polymerase II transcript. RNA polymerase III has an intrinsic ability to terminate transcription upon incorporation of at least 4 contiguous U residues.
Identifier: GO:0006386
Synonyms: RNA polymerase III transcription termination; transcription termination from Pol III promoter; transcription termination from RNA polymerase III promoter
Parent terms: is a DNA-templated transcription termination; part of transcription by RNA polymerase III
